Organism: Homo sapiens
Source: miEAA, miRTarBase mature

microRNAs (55):
- hsa-miR-1-3p
- hsa-miR-125a-3p
- hsa-miR-1289
- hsa-miR-129-5p
- hsa-miR-136-5p
- hsa-miR-143-3p
- hsa-miR-26b-5p
- hsa-miR-3120-5p
- hsa-miR-3187-3p
- hsa-miR-3198
- hsa-miR-325
- hsa-miR-3663-5p
- hsa-miR-3685
- hsa-miR-371a-5p
- hsa-miR-371b-5p
- hsa-miR-372-5p
- hsa-miR-373-5p
- hsa-miR-378a-5p
- hsa-miR-384
- hsa-miR-3934-5p
- hsa-miR-411-5p
- hsa-miR-4258
- hsa-miR-429
- hsa-miR-4294
- hsa-miR-4309
- hsa-miR-4317
- hsa-miR-4435
- hsa-miR-4534
- hsa-miR-4668-3p
- hsa-miR-4701-5p
- hsa-miR-4708-5p
- hsa-miR-4735-5p
- hsa-miR-4755-3p
- hsa-miR-4770
- hsa-miR-548c-3p
- hsa-miR-548s
- hsa-miR-5571-3p
- hsa-miR-588
- hsa-miR-6088
- hsa-miR-6131
- hsa-miR-616-5p
- hsa-miR-6514-5p
- hsa-miR-6749-3p
- hsa-miR-6790-3p
- hsa-miR-6821-3p
- hsa-miR-6832-5p
- hsa-miR-6843-3p
- hsa-miR-6844
- hsa-miR-6848-3p
- hsa-miR-6888-3p
- hsa-miR-7108-3p
- hsa-miR-764
- hsa-miR-7975
- hsa-miR-8055
- hsa-miR-8082

microRNA set: OSTF1
